osteoblast differentiation
Rattus norvegicus, Gene Ontology annotations

The process whereby a relatively unspecialized cell acquires the specialized features of an osteoblast, a mesodermal or neural crest cell that gives rise to bone.

Identifier: GO:0001649
Synonyms: osteoblast cell differentiation
Parent terms: is a cell differentiation; part of ossification
Child terms with annotated genes: osteoblast fate commitment (5); osteoblast development (20)
Aspect: biological process
Evidence codes: HDA high-throughput direct assay; IBA biological aspect of ancestor; IDA direct assay; IEA electronic annotation; IEP expression pattern; IMP mutant phenotype; ISO sequence orthology; ISS sequence or structural similarity; TAS traceable author statement

Genes annotated directly (33):
- Sp7 (Sp7 transcription factor): acts upstream of or within, ISO | involved in, IEA; ISO
- Pcp4 (Purkinje cell protein 4): involved in, IEP PMID:18008138
- Bmp4 (bone morphogenetic protein 4): acts upstream of or within, ISO | involved in, ISS; ISO
- Col11a2 (collagen type XI alpha 2 chain): involved in, IEP PMID:11780999
- Nr1i3 (nuclear receptor subfamily 1, group I, member 3): involved in, IEP PMID:19702932
- Rps11 (ribosomal protein S11): involved in, HDA (results in determination of mesenchymal stem cell) PMID:16210410
- Bmp3 (bone morphogenetic protein 3): involved in, IEA
- Runx2 (RUNX family transcription factor 2): acts upstream of or within, ISO | involved in, IMP PMID:19940863; ISO
- Sfrp1 (secreted frizzled-related protein 1): involved in, IEP PMID:16149051; ISO
- Lgr4 (leucine-rich repeat-containing G protein-coupled receptor 4): involved in, ISS; IEA; ISO
- Fto (FTO, alpha-ketoglutarate dependent dioxygenase): involved in, IMP PMID:35006515
- Smad4 (SMAD family member 4): involved in, IMP PMID:19940863
- Gli2 (GLI family zinc finger 2): acts upstream of or within, ISO | involved in, ISO
- Bmp2 (bone morphogenetic protein 2): acts upstream of or within, ISO | involved in, IBA; ISO
- Gpnmb (glycoprotein nmb): involved in, IEP PMID:11746512
- Gabbr1 (gamma-aminobutyric acid type B receptor subunit 1): involved in, IMP PMID:12054677
- Panx3 (pannexin 3): involved in, ISS; IEA; ISO
- Gdf10 (growth differentiation factor 10): involved in, IEP PMID:15994055; IEA
- Bglap (bone gamma-carboxyglutamate protein): involved in, TAS PMID:15456860; IEP PMID:20022632; IBA; IEA; 1 more
- Sox8 (SRY-box transcription factor 8): acts upstream of or within, ISO | involved in, ISS
- Penk (proenkephalin): involved in, IEP PMID:8584038
- Smo (smoothened, frizzled class receptor): acts upstream of or within, ISO | involved in, IEP PMID:19649528; IEA
- Spp1 (secreted phosphoprotein 1): involved in, IMP PMID:15598896
- Nf1 (neurofibromin 1): acts upstream of or within, ISO | involved in, ISS
- Bmp6 (bone morphogenetic protein 6): acts upstream of or within, ISO | involved in, IEP PMID:11995934; IEA
- Mmp13 (matrix metallopeptidase 13): involved in, IEP PMID:10528234
- Mill1 (MHC I like leukocyte 1): involved in, IDA PMID:39674021
- Tmsb4x (thymosin beta 4, X-linked): involved in, IEP PMID:2325669
- Akt1 (AKT serine/threonine kinase 1): acts upstream of or within, ISO | involved in, ISO
- Rack1 (receptor for activated C kinase 1): involved in, HDA (results in determination of mesenchymal stem cell) PMID:16210410
- Mef2c (myocyte enhancer factor 2C): acts upstream of or within, ISO | involved in, ISO
- Myoc (myocilin): involved in, ISS; IBA; ISO
- Il18 (interleukin 18): involved in, IEP PMID:18165223

Genes annotated directly: involved in, ISS; ISO (8):
- Ccl3 (C-C motif chemokine ligand 3)
- Ccn2 (cellular communication network factor 2)
- Creb3l1 (cAMP responsive element binding protein 3-like 1)
- Dlx5 (distal-less homeobox 5)
- Fignl1 (fidgetin-like 1)
- Msx2 (msh homeobox 2)
- Nog (noggin)
- Sirt7 (sirtuin 7)

Genes annotated directly: involved in, IEA; ISO (15):
- Bmp7 (bone morphogenetic protein 7)
- Bmpr1a (bone morphogenetic protein receptor type 1A)
- Bmpr2 (bone morphogenetic protein receptor type 2)
- Col1a1 (collagen type I alpha 1 chain)
- Cyp24a1 (cytochrome P450, family 24, subfamily a, polypeptide 1)
- Epha2 (Eph receptor A2)
- Gli1 (GLI family zinc finger 1)
- Igfbp2 (insulin-like growth factor binding protein 2)
- Igfbp5 (insulin-like growth factor binding protein 5)
- Map3k7 (mitogen activated protein kinase kinase kinase 7)
- Mapk11 (mitogen-activated protein kinase 11)
- Ptprb (protein tyrosine phosphatase, receptor type, B)
- Smad3 (SMAD family member 3)
- Smad5 (SMAD family member 5)
- Snai1 (snail family transcriptional repressor 1)

Genes annotated directly: acts upstream of or within, ISO (29):
- Adar (adenosine deaminase, RNA-specific)
- Asf1a (anti-silencing function 1A histone chaperone)
- Cbfb (core-binding factor subunit beta)
- Ccn1 (cellular communication network factor 1)
- Chrd (chordin)
- Dhh (desert hedgehog signaling molecule)
- Dlk1 (delta like non-canonical Notch ligand 1)
- Fgf9 (fibroblast growth factor 9)
- Fosl2 (FOS like 2, AP-1 transcription factor subunit)
- Gdf2 (growth differentiation factor 2)
- Gja1 (gap junction protein, alpha 1)
- Hira (histone cell cycle regulator)
- Id4 (inhibitor of DNA binding 4)
- Ift80 (intraflagellar transport 80)
- Ihh (Indian hedgehog signaling molecule)
- Junb (JunB proto-oncogene, AP-1 transcription factor subunit)
- Lox (lysyl oxidase)
- Mef2d (myocyte enhancer factor 2D)
- Rspo2 (R-spondin 2)
- Shox2 (SHOX homeobox 2)
- Tgfbr3 (transforming growth factor beta receptor 3)
- Tmem119 (transmembrane protein 119)
- Tp53inp2 (tumor protein p53 inducible nuclear protein 2)
- Twist1 (twist family bHLH transcription factor 1)
- Twist2 (twist family bHLH transcription factor 2)
- Wnt11 (Wnt family member 11)
- Wnt3a (Wnt family member 3A)
- Wwox (WW domain-containing oxidoreductase)
- Wwtr1 (WW domain containing transcription regulator 1)

Genes annotated directly: involved in, ISO (23):
Map2k6 Enpp1 Sox2 Smad1 Igf2 Ccn4 Oxct2a Glis1 Acvr1 Fhl2 Igfbp3 Snai2 Igf1 Smad9 Mapk14 Lef1 Mir346 Zfp9 Acvr2a Ctnnb1 Bmp8a Tmt1a Bmpr1b

Shown not to apply (2):
- Lrrc17 (leucine rich repeat containing 17): involved in, ISO
- Actn3 (actinin alpha 3): involved in, ISO

Further genes annotated to more specific terms (17):
- Ache (acetylcholinesterase)
- Clec5a (C-type lectin domain containing 5A)
- Esr1 (estrogen receptor 1)
- Hdac4 (histone deacetylase 4)
- Hdac5 (histone deacetylase 5)
- Hey1 (hes-related family bHLH transcription factor with YRPW motif 1)
- Hoxa2 (homeobox A2)
- Jund (JunD proto-oncogene, AP-1 transcription factor subunit)
- Limd1 (LIM domain containing 1)
- Lrp5 (LDL receptor related protein 5)
- Men1 (menin 1)
- Pth1r (parathyroid hormone 1 receptor)
- Pthlh (parathyroid hormone-like hormone)
- Satb2 (SATB homeobox 2)
- Sh3pxd2b (SH3 and PX domains 2B)
- Shh (sonic hedgehog signaling molecule)
- Tnn (tenascin N)
